# PMC2874810__F3

Organism: Homo sapiens
Source: Harmonizome dataset PFOCR Pathway Figure Associations 2024
Set type: pathway
Association: protein-pathway associations extracted from figures in published literature
Measurement: association by literature curation

Ingenuity Pathway Analysis Network (Pathway Figure Optical Character Recognition, )

Genes (57):
- CNTNAP3 (contactin associated protein family member 3)
- LRRC4C (leucine rich repeat containing 4C)
- CCL3 (C-C motif chemokine ligand 3)
- CYCS (cytochrome c, somatic)
- CCR2 (C-C motif chemokine receptor 2)
- SOD2 (superoxide dismutase 2)
- AREG (amphiregulin)
- NFKBIZ (NFKB inhibitor zeta)
- NFKBIA (NFKB inhibitor alpha)
- HOXB13 (homeobox B13)
- OSM (oncostatin M)
- KLF6 (KLF transcription factor 6)
- IFIT3 (interferon induced protein with tetratricopeptide repeats 3)
- PHACTR1 (phosphatase and actin regulator 1)
- PER1 (period circadian regulator 1)
- TNNC2 (troponin C2, fast skeletal type)
- NPHS2 (NPHS2 stomatin family member, podocin)
- FAM167A (family with sequence similarity 167 member A)
- EGF (epidermal growth factor)
- CPVL (carboxypeptidase vitellogenic like)
- MXD1 (MAX dimerization protein 1)
- EGR2 (early growth response 2)
- SDCBP (syndecan binding protein)
- EGR3 (early growth response 3)
- KCNV2 (potassium voltage-gated channel modifier subfamily V member 2)
- DIAPH3 (diaphanous related formin 3)
- PVALB (parvalbumin)
- SGK1 (serum/glucocorticoid regulated kinase 1)
- CXCR4 (C-X-C motif chemokine receptor 4)
- CASR (calcium sensing receptor)
- DUSP1 (dual specificity phosphatase 1)
- NAMPT (nicotinamide phosphoribosyltransferase)
- FOSB (FosB proto-oncogene, AP-1 transcription factor subunit)
- ZFP36 (ZFP36 zinc finger CCCH-type)
- PSAP (prosaposin)
- DUSP2 (dual specificity phosphatase 2)
- CD59 (CD59 molecule (CD59 blood group))
- SLC16A3 (solute carrier family 16 member 3)
- IER2 (immediate early response 2)
- FN1 (fibronectin 1)
- SOCS3 (suppressor of cytokine signaling 3)
- GRIA4 (glutamate ionotropic receptor AMPA type subunit 4)
- RAP1GAP (RAP1 GTPase activating protein)
- GPS2 (G protein pathway suppressor 2)
- EREG (epiregulin)
- RASGEF1B (RasGEF domain family member 1B)
- JUNB (JunB proto-oncogene, AP-1 transcription factor subunit)
- TRIM29 (tripartite motif containing 29)
- EGR1 (early growth response 1)
- CA1 (carbonic anhydrase 1)
- CSTA (cystatin A)
- PTGS2 (prostaglandin-endoperoxide synthase 2)
- IL1B (interleukin 1 beta)
- CXCL2 (C-X-C motif chemokine ligand 2)
- RGS1 (regulator of G protein signaling 1)
- TRIB1 (tribbles pseudokinase 1)
- TLR7 (toll like receptor 7)

Study: PMC2874810
Link: https://pfocr.wikipathways.org/figures/PMC2874810__F3.html
